sulfate transport (GO:0008272)
Drosophila melanogaster, FlyEnrichr library GO Biological Process GeneRIF

Set type: genes linked to the term through PubMed papers that mention both

Genes (13):
- 248238
- Cow (Carrier of Wingless)
- dally (division abnormally delayed)
- dlp (dally-like)
- dpp (decapentaplegic)
- Efr (ER GDP-fucose transporter)
- hh (hedgehog)
- N (Notch)
- nac (neuronally altered carbohydrate)
- Papst2 (PAPS transporter 2)
- Prestin (prestin)
- shi (shibire)
- wg (wingless)
